Set: Fanconi Bickel syndrome
Species: Homo sapiens
Database: Enrichr library Rare Diseases AutoRIF Gene Lists
Set type: genes associated with a disease
Resource: https://amp.pharm.mssm.edu/geneshot/

Genes (125):
- POMC (proopiomelanocortin)
- ERCC1 (ERCC excision repair 1, endonuclease non-catalytic subunit)
- CHEK1 (checkpoint kinase 1)
- CASP3 (caspase 3)
- MSH6 (mutS homolog 6)
- MRE11 (MRE11 double strand break repair nuclease)
- FANCE (FA complementation group E)
- RAD50 (RAD50 double strand break repair protein)
- HMOX1 (heme oxygenase 1)
- PALB2 (partner and localizer of BRCA2)
- GAN (gigaxonin)
- RECQL (RecQ like helicase)
- BACH1 (BTB domain and CNC homolog 1)
- BRIP1 (BRCA1 interacting DNA helicase 1)
- BAD (BCL2 associated agonist of cell death)
- HNF4A (hepatocyte nuclear factor 4 alpha)
- BRCA2 (BRCA2 DNA repair associated)
- SLC34A3 (solute carrier family 34 member 3)
- PGD (phosphogluconate dehydrogenase)
- ERG (ETS transcription factor ERG)
- FAS (Fas cell surface death receptor)
- FGF23 (fibroblast growth factor 23)
- GATA2 (GATA binding protein 2)
- PTH (parathyroid hormone)
- BCR (BCR activator of RhoGEF and GTPase)
- KIT (KIT proto-oncogene, receptor tyrosine kinase)
- TERT (telomerase reverse transcriptase)
- NUCLEOLIN (nucleolin multifunctional protein)
- MSH2 (mutS homolog 2)
- PTEN (phosphatase and tensin homolog)
- TP53 (tumor protein p53)
- REN (renin)
- FANCM (FA complementation group M)
- FANCI (FA complementation group I)
- SLC34A1 (solute carrier family 34 member 1)
- FANCL (FA complementation group L)
- NHEJ1 (non-homologous end joining factor 1)
- RAG2 (recombination activating 2)
- NF1 (neurofibromin 1)
- NBN (nibrin)
- CEBPA (CCAAT enhancer binding protein alpha)
- C3 (complement C3)
- RB1 (RB transcriptional corepressor 1)
- CD34 (CD34 molecule)
- FLT3 (fms related receptor tyrosine kinase 3)
- DDX11 (DEAD/H-box helicase 11)
- RAD51D (RAD51 paralog D)
- CLCN5 (Cl-/H+ antiporter 5)
- ATM (ATM serine/threonine kinase)
- HNF1A (HNF1 homeobox A)
- PMS2 (PMS1 homolog 2, mismatch repair system component)
- MLH1 (mutL homolog 1)
- EHHADH (enoyl-CoA hydratase and 3-hydroxyacyl CoA dehydrogenase)
- BCS1L (BCS1 ubiquinol-cytochrome c reductase complex chaperone)
- SLC4A4 (solute carrier family 4 member 4)
- RMI1 (RecQ mediated genome instability 1)
- EGFR (epidermal growth factor receptor)
- FAN1 (FANCD2 and FANCI associated nuclease 1)
- HLA-B (major histocompatibility complex, class I, B)
- CHEK2 (checkpoint kinase 2)
- SLC4A1 (solute carrier family 4 member 1 (Diego blood group))
- KY (kyphoscoliosis peptidase)
- SLX4 (SLX4 structure-specific endonuclease subunit)
- HP (haptoglobin)
- MUTYH (mutY DNA glycosylase)
- CD4 (CD4 molecule)
- APC (APC regulator of Wnt signaling pathway)
- SLC2A2 (solute carrier family 2 member 2)
- CTNS (cystinosin, lysosomal cystine transporter)
- CAST (calpastatin)
- DNA2 (DNA replication helicase/nuclease 2)
- TNF (tumor necrosis factor)
- RMI2 (RecQ mediated genome instability 2)
- ARC (activity regulated cytoskeleton associated protein)
- RAD51C (RAD51 paralog C)
- SLC5A1 (solute carrier family 5 member 1)
- H2AX (H2A.X variant histone)
- CDC42 (cell division cycle 42)
- FANCD2 (FA complementation group D2)
- FANCG (FA complementation group G)
- CDKN2A (cyclin dependent kinase inhibitor 2A)
- SLC5A2 (solute carrier family 5 member 2)
- GALE (UDP-galactose-4-epimerase)
- FANCF (FA complementation group F)
- ALAD (aminolevulinate dehydratase)
- FAH (fumarylacetoacetate hydrolase)
- SCD (stearoyl-CoA desaturase)
- HNF1B (HNF1 homeobox B)
- ERCC4 (ERCC excision repair 4, endonuclease catalytic subunit)
- SLC2A1 (solute carrier family 2 member 1)
- TPO (thyroid peroxidase)
- FANCB (FA complementation group B)
- MAL (mal, T cell differentiation protein (MAL blood group))
- EFS (embryonal Fyn-associated substrate)
- SCT (secretin)
- USP1 (ubiquitin specific peptidase 1)
- RAD51 (RAD51 recombinase)
- ABCC2 (ATP binding cassette subfamily C member 2)
- STK11 (serine/threonine kinase 11)
- MUS81 (MUS81 structure-specific endonuclease subunit)
- AGA (aspartylglucosaminidase)
- MSC (musculin)
- RPA1 (replication protein A1)
- GATA1 (GATA binding protein 1)
- BMF (Bcl2 modifying factor)
- DBP (D-box binding PAR bZIP transcription factor)
- BLM (BLM RecQ like helicase)
- PCNA (proliferating cell nuclear antigen)
- FANCA (FA complementation group A)
- OCRL (OCRL inositol polyphosphate-5-phosphatase)
- IDE (insulin degrading enzyme)
- MPL (MPL proto-oncogene, thrombopoietin receptor)
- FANCC (FA complementation group C)
- ABCC8 (ATP binding cassette subfamily C member 8)
- RHO (rhodopsin)
- SBDS (SBDS ribosome maturation factor)
- PIP (prolactin induced protein)
- LIG4 (DNA ligase 4)
- BRCA1 (BRCA1 DNA repair associated)
- CLC (Charcot-Leyden crystal galectin)
- LRP2 (LDL receptor related protein 2)
- RUNX1 (RUNX family transcription factor 1)
- WRN (WRN RecQ like helicase)
- ATR (ATR checkpoint kinase)
- RECQL4 (RecQ like helicase 4)
